Organism: Homo sapiens
Source: Harmonizome dataset DGIdb Drug Targets 2026
Set type: drug
Association: protein-drug associations by data aggregation and curation
Measurement: association by data aggregation

Genes (8):
SORCS2, TPH2, UGT1A7, UGT1A3, ABCC2, G6PD, ABCB1, CYP3A4

Gene list: ATAZANAVIR
Link: https://dgidb.org/results?searchType=drug&searchTerms=ATAZANAVIR
